Organism: Rattus norvegicus
Source: miEAA, GO Annotations indirect mature

microRNAs (4):
rno-miR-26b-5p rno-miR-135a-5p rno-miR-543-5p rno-miR-290

microRNA set: positive regulation of release of sequestered calcium ion into cytosol (GO:0051281)
